Organism: Mus musculus
Source: miEAA, miRPathDB GO Biological process mature

microRNAs (6):
mmu-miR-152-3p mmu-miR-148b-3p mmu-miR-148a-3p mmu-miR-378a-3p mmu-miR-509-5p mmu-miR-1960

microRNA set: tolerance induction
